Organism: Homo sapiens
Source: miEAA, GO Annotations indirect mature

microRNAs (36):
- hsa-let-7a-5p
- hsa-let-7b-5p
- hsa-let-7e-5p
- hsa-miR-124-3p
- hsa-miR-143-3p
- hsa-miR-146a-5p
- hsa-miR-146b-5p
- hsa-miR-147a
- hsa-miR-153-3p
- hsa-miR-155-5p
- hsa-miR-3180-5p
- hsa-miR-34b-3p
- hsa-miR-34c-5p
- hsa-miR-3622a-5p
- hsa-miR-3911
- hsa-miR-3919
- hsa-miR-3925-5p
- hsa-miR-4269
- hsa-miR-4708-5p
- hsa-miR-4710
- hsa-miR-4770
- hsa-miR-500a-5p
- hsa-miR-501-5p
- hsa-miR-520a-5p
- hsa-miR-525-5p
- hsa-miR-574-5p
- hsa-miR-605-5p
- hsa-miR-6088
- hsa-miR-644a
- hsa-miR-6715b-5p
- hsa-miR-6768-5p
- hsa-miR-6867-5p
- hsa-miR-7-5p
- hsa-miR-7153-5p
- hsa-miR-7855-5p
- hsa-miR-8485

microRNA set: negative regulation of serotonin uptake (GO:0051612)
